# pancreatic cancer

Organism: Homo sapiens
Source: Rat Genome Database disease ontology annotations
Further genes annotated only to more specific terms: 2057
Evidence codes: EXP inferred from experiment; HEP high-throughput expression pattern; IAGP association of genotype and phenotype; IDA direct assay; IEP expression pattern; IMP mutant phenotype; ISO sequence orthology; TAS traceable author statement

An endocrine gland cancer located in the pancreas.

Genes annotated directly (284):
- A4GNT: IEP PMID:16441422
- ABCC2 (ATP binding cassette subfamily C member 2): IEP PMID:19020751
- ABCC3: severity, IEP PMID:15688370
- ABCC5: IEP PMID:15688370
- ABO: EXP from CTD PMID:19648918; IAGP PMID:20103627
- ACE: ISO PMID:19880966
- ACVR1: IEP PMID:9714055
- ACVR1B: EXP from CTD; IAGP from OMIM; IAGP PMID:11248065; 1 more
- ACVR2A: IEP PMID:9714055
- ADAM15: IEP PMID:17465204
- ADAM9: IEP PMID:17465204
- ADGRE5: IEP PMID:12428789
- ADH1C: IAGP PMID:19068087
- ADM: IMP PMID:16841081 | disease progression, IMP PMID:17363587
- AGER: IEP PMID:20398646
- AGTR2 (angiotensin II receptor type 2): IEP PMID:11916627
- AHR: EXP from CTD PMID:12203118; IEP PMID:12203118
- AKT1: severity, IEP PMID:20697673 | treatment, IDA PMID:11595724
- AKT2: TAS PMID:16847462; TAS PMID:19506583
- ALB: disease progression, IEP PMID:18154768; IEP PMID:20508721
- ALDH1A1: IEP PMID:19216797
- ALDH2: susceptibility, IAGP PMID:15714130; IAGP PMID:19068087
- ALOX12B: EXP from CTD PMID:30258081
- ALOX5: EXP from CTD PMID:30258081; IEP PMID:12163367; IMP PMID:12481414
- ANG: disease progression, IEP PMID:8665497
- ANXA1: IEP PMID:17974280; IMP PMID:19173988
- ANXA10: EXP from CTD PMID:28369074
- APAF1: IEP PMID:17224646
- APC: IAGP from ClinVar PMID:11852337; IAGP PMID:1423316; ISO PMID:7478622
- APOA1: IEP PMID:17312459; IEP PMID:17332923
- APOE: IEP PMID:16215274
- ARID1A: TAS PMID:23355908
- ARID1B: TAS PMID:23355908
- ARPC1A: IAGP PMID:19145645
- ARTN: IEP PMID:20395845 | disease progression, IEP PMID:19304517
- ATM: EXP from CTD PMID:26098866; IAGP PMID:16520463; IAGP PMID:18381943 | susceptibility, IAGP PMID:19147782
- ATR: IAGP PMID:18381943
- ATRX: EXP from CTD PMID:21252315
- AXL: EXP from CTD PMID:26206560
- B3GALT5 (beta-1,3-galactosyltransferase 5): IEP PMID:14555842
- BAD: treatment, IDA PMID:23523869
- BAG3: IEP PMID:11513873
- BAG4: IEP PMID:10799310
- BAP1: EXP from CTD PMID:25231345
- BCAR1: EXP from CTD PMID:26098869
- BCL2L1 (BCL2 like 1): EXP from CTD PMID:16904634 | severity, IMP PMID:17941720
- BID: IDA PMID:15943879
- BOC: TAS PMID:18772397
- BRAF: IMP PMID:22871572; ISO PMID:22628411 | disease progression, ISO PMID:18490924
- BRCA1: EXP from CTD PMID:26098869; IAGP from OMIM; IAGP from ClinVar PMID:11102986; 24 more
- BRCA2: EXP from CTD PMID:21613821; IAGP from OMIM; IAGP from ClinVar PMID:1044354; 30 more | susceptibility, IAGP PMID:22187320
- BSG: EXP from CTD PMID:36574092
- BUB1B (BUB1 mitotic checkpoint serine/threonine kinase B): IEP PMID:17242465
- CACYBP: disease progression, IEP PMID:18765951
- CAP1: disease progression, IEP PMID:19188911
- CAPN10: susceptibility, IAGP PMID:20178008
- CASP8: IAGP PMID:19843670 | susceptibility, IAGP PMID:18483392
- CASP9: susceptibility, IAGP PMID:20357690 | treatment, IDA PMID:19209030
- CAT (catalase): disease progression, IEP PMID:12499913
- CBR4: IAGP from ClinVar; IAGP from ClinVar PMID:25741868
- CCAT1: EXP from CTD PMID:26752646
- CCKAR: IEP PMID:10457335; ISO PMID:8222074
- CCKBR: ISO PMID:1458479; ISO PMID:8222074 | disease progression, ISO PMID:8302799 | susceptibility, IMP PMID:15688412
- CCL20: EXP from CTD PMID:30603057; IEP PMID:10225458
- CCL5: ISO PMID:19155524
- CCND1 (cyclin D1): IMP PMID:22722256 | disease progression, ISO PMID:11159909 | treatment, IDA PMID:17541034
- CCNG1: treatment, IMP PMID:11177556
- CCR4: IEP PMID:12761880
- CCR5: ISO PMID:19155524
- CD24: EXP from CTD PMID:28369074
- CD44: EXP from CTD PMID:17446842
- CDC42: severity, IEP PMID:28181096
- CDH1: EXP from CTD PMID:18223216
- CDK4: IEP PMID:22761470; ISO PMID:22477723 | disease progression, ISO PMID:11159909 | susceptibility, ISO PMID:24531709
- CDKN2A: EXP from CTD PMID:10627132; IAGP PMID:18772397
- CFLAR: EXP from CTD PMID:20876774
- CFTR: onset, IAGP PMID:16227367
- CHEK1 (checkpoint kinase 1): disease progression, IAGP PMID:18381943
- CLDN4: IEP PMID:19793693; IMP PMID:19555390
- CLPTM1: EXP from CTD PMID:26098869
- CNR1: EXP from CTD PMID:16818650
- CNR2: EXP from CTD PMID:16818650
- CTNNB1: EXP from CTD PMID:18223216
- CXCL8: EXP from CTD PMID:18307536
- CYCS: IDA PMID:11920648
- CYP17A1: susceptibility, IAGP PMID:19642097
- DAXX: EXP from CTD PMID:21252315
- DDR1 (discoidin domain receptor tyrosine kinase 1): treatment, ISO PMID:31310125
- DPYD (dihydropyrimidine dehydrogenase): EXP from CTD PMID:17443278; IMP PMID:18309485 | disease progression, IEP PMID:20072795
- DYRK1A: EXP from CTD PMID:31838052
- E2F1: treatment, ISO PMID:28344092
- EFEMP1: EXP from CTD PMID:19208748
- EGF: TAS PMID:19506583 | disease progression, IEP PMID:1347773
- EGFR: EXP from CTD PMID:27720938; IMP PMID:17452677; TAS PMID:19506583
- EIF4A3: IEP PMID:15796914
- EPCAM: EXP from CTD PMID:17446842
- EPHA3: IDA PMID:14670182
- ERCC1: susceptibility, IAGP PMID:27050953
- ERCC2: IAGP PMID:16458430; IAGP PMID:18544627 | treatment, IDA PMID:21404106
- ERCC4: IAGP PMID:18544627
- ETAA1: EXP from CTD PMID:26098869
- EZH2: ISO PMID:22222375
- FANCA: IAGP PMID:15591268
- FANCC: IAGP PMID:15695377; IDA PMID:16243825
- FANCG: IDA PMID:16243825
- FASLG: IDA PMID:11115536 | resistance, IAGP PMID:18483392 | severity, IEP PMID:12370548
- FGF13: EXP from CTD PMID:19917848
- FGF2: IDA PMID:12670449; IEP PMID:11478488; IEP PMID:11562741 | severity, IEP PMID:9293890
- FLT3LG (fms related receptor tyrosine kinase 3 ligand): ISO PMID:16528542
- FOXP1: EXP from CTD PMID:25485836
- FSCN1: severity, IEP PMID:17696949
- FXYD3: EXP from CTD PMID:16003754
- GADD45A: EXP from CTD PMID:19003803
- GAGE1 (G antigen 1): EXP from CTD PMID:14991579
- GDNF (glial cell derived neurotrophic factor): severity, IEP PMID:18652760
- GLI1: TAS PMID:18772397; TAS PMID:21186299
- GLI3: TAS PMID:18772397
- GNAS: IEP PMID:12771991
- GOLM1: HEP PMID:37338014
- GSTP1: IDA PMID:19536452 | susceptibility, IAGP PMID:19786118
- HGF: IEP PMID:20017454
- HIF1A: EXP from CTD PMID:16628086
- HNF1B: EXP from CTD PMID:39887605
- HS3ST2: IDA PMID:12527896
- HSPB1: disease progression, IDA PMID:21833720
- ICAM1: IEP PMID:11815996
- IFNA1: EXP from CTD PMID:17198089
- IFNA2: EXP from CTD PMID:12738744
- IFNA5: EXP from CTD PMID:15320962
- IFNG (interferon gamma): IEP PMID:19152246
- IGF1: susceptibility, IAGP PMID:19064563
- IGF1R: IMP PMID:14559833; IMP PMID:19732452; IMP PMID:19885860
- IL10: IEP PMID:17235586; IEP PMID:30610790 | disease progression, IEP PMID:30304975 | susceptibility, IAGP PMID:19250218
- IL13: IMP PMID:12808442 | disease progression, IEP PMID:18758789
- IL13RA2: treatment, IMP PMID:11748276
- IL1A: IEP PMID:7787209
- IL1B: IEP PMID:7787209 | susceptibility, IAGP PMID:19251436
- IL2: treatment, IDA PMID:9080118
- IL24: EXP from CTD PMID:15580305
- IL3: IEP PMID:15843207
- IL4: IMP PMID:12097255; ISO PMID:10404069 | disease progression, IEP PMID:19957810
- IL4R: disease progression, IEP PMID:18758789
- IL6: IEP PMID:30610790 | disease progression, IEP PMID:30304975
- ILK: IAGP PMID:18772397; TAS PMID:18772397
- INPP4B (inositol polyphosphate-4-phosphatase type II B): EXP from CTD PMID:29415082
- INS: ISO PMID:19628082 | disease progression, IAGP PMID:19152242 | susceptibility, IDA PMID:19375425; IDA PMID:19572116
- ITGA11: IAGP PMID:18772397
- ITGA4: IAGP PMID:18772397
- ITGA9: IAGP PMID:18772397
- KDR: EXP from CTD PMID:12385004; IDA PMID:19930156
- KLF5: EXP from CTD PMID:26098869
- KRAS: EXP from CTD PMID:14520703; IAGP from OMIM; IAGP PMID:18772397; 1 more | disease progression, IDA PMID:11115351
- L1CAM: treatment, IMP PMID:22095073
- LDHA: EXP from CTD PMID:29384525
- LIG3: resistance, IAGP PMID:19147782
- LIG4: susceptibility, IAGP PMID:19147782
- LINC00673: EXP from CTD PMID:27213290
- LRP2: TAS PMID:18772397
- LUM: disease progression, IAGP PMID:19843670; IEP PMID:17671699
- LY6E: EXP from CTD PMID:17446842
- MANF (mesencephalic astrocyte derived neurotrophic factor): IAGP PMID:9174057
- MAP2K4: IAGP PMID:18772397
- MEN1: EXP from CTD PMID:17961653; IDA PMID:17278096
- MET: TAS PMID:19506583; ISO PMID:9211490 | severity, IEP PMID:15448002
- MGAT4A: IEP PMID:16434023
- MGMT: IEP PMID:19118063
- MIR107: severity, IEP PMID:28720759
- MIR1179 (microRNA 1179): EXP from CTD PMID:29859832
- MKI67: IDA PMID:20137856 | disease progression, IEP PMID:20350215
- MMP2: EXP from CTD PMID:30603057; IEP PMID:11961486; IEP PMID:7635566
- MMP9: EXP from CTD PMID:22952646; IEP PMID:7635566; ISO PMID:18030366; 1 more | disease progression, IEP PMID:19629003
- MPO: resistance, IAGP PMID:18205184
- MSLN: EXP from CTD PMID:11751476; IDA PMID:17785569; IDA PMID:19843662; 2 more
- MTAP: IEP PMID:15534104
- MTHFR: susceptibility, IAGP PMID:16737574
- MTOR: ISO PMID:23149918
- MTR: susceptibility, IAGP PMID:18843018
- MTRR: IAGP PMID:18843018 | susceptibility, IAGP PMID:18515090
- MUC1: IDA PMID:18039393; IDA PMID:18383873; IDA PMID:18575732; 2 more | disease progression, IEP PMID:14654947
- MUC16: IEP PMID:19377061
- MUC4: IEP PMID:11751498; IEP PMID:16274046; IEP PMID:20303649; 1 more | disease progression, IMP PMID:17406026
- MUC5AC: IEP PMID:14654947; IEP PMID:19377061
- MUC6: IEP PMID:10209489
- MYC (MYC proto-oncogene, bHLH transcription factor): EXP from CTD PMID:25961927; ISO PMID:22024988
- NAP1L1: IMP PMID:25071868
- NAT1: IAGP PMID:18006927 | susceptibility, IAGP PMID:18006927; IAGP PMID:18499698
- NAT2: susceptibility, IAGP PMID:18027363
- NCAM1 (neural cell adhesion molecule 1): disease progression, IEP PMID:11249065 | severity, IDA PMID:10374842
- NFKBIA: EXP from CTD PMID:15861417
- NGFR: severity, IEP PMID:16704535
- NOS2: IEP PMID:15165031 | disease progression, ISO PMID:11196200; ISO PMID:11687972
- NOTCH1: disease progression, ISO PMID:17297654
- NR4A1: EXP from CTD PMID:20660371
- NR5A2: EXP from CTD PMID:20101243
- NRP1: EXP from CTD PMID:15956974
- NTRK1 (neurotrophic receptor tyrosine kinase 1): severity, IEP PMID:16704535
- NUF2: IEP PMID:26045769
- OGG1: IAGP PMID:18559563 | disease progression, IAGP PMID:17230526
- PALB2: EXP from CTD PMID:26098869; IAGP from ClinVar; IAGP from OMIM; 21 more | susceptibility, IAGP PMID:19264984
- PALLD: EXP from CTD; IAGP from ClinVar; IAGP from ClinVar PMID:17194196; 4 more | susceptibility, IAGP from OMIM
- PBRM1: TAS PMID:23355908
- PDGFRA: IEP PMID:7665222; IMP PMID:14695158
- PDX1 (pancreatic and duodenal homeobox 1): EXP from CTD PMID:19077462
- PFN1: IEP PMID:16215274
- PLAU (plasminogen activator, urokinase): EXP from CTD PMID:10467400
- POLB: disease progression, IAGP PMID:17230526
- PPARD: ISO PMID:17652168 | disease progression, IEP PMID:17652168
- PPARG: EXP from CTD PMID:11034103; IMP PMID:19152448 | susceptibility, IAGP PMID:19436234
- PTCH1 (patched 1): EXP from CTD PMID:19077462; IEP PMID:19396459
- PTEN (phosphatase and tensin homolog): EXP from CTD PMID:19917848; TAS PMID:19506583
- PTGS2: EXP from CTD PMID:10485483; IEP PMID:19820419; IMP PMID:20216081 | susceptibility, IAGP PMID:19062735; IAGP PMID:19422084
- PTHLH: EXP from CTD PMID:17625444
- RABL3: EXP from CTD PMID:31406347; IAGP from ClinVar | susceptibility, IAGP from OMIM
- RAD51: ISO PMID:20197614
- RAD54L: IAGP PMID:16540687
- RAP1GAP (RAP1 GTPase activating protein): EXP from CTD PMID:22614916; IEP PMID:16424023
- RB1: EXP from CTD PMID:21699781
- RECQL: IAGP PMID:16540687; IAGP PMID:19768149; IMP PMID:18422747
- RELA: IEP PMID:9918209
- RET: disease progression, IEP PMID:16269310
- RHBDD1: EXP from CTD PMID:35442567
- RRM2: IMP PMID:19568409
- RUNX3: disease progression, IAGP PMID:18475302
- RXRA: IMP PMID:19152448
- SEL1L: IMP PMID:14508516
- SERPINA1: disease progression, IEP PMID:2323846
- SF3B4 (splicing factor 3b subunit 4): IEP PMID:28351319
- SHH: TAS PMID:19506583
- SINHCAF: EXP from CTD PMID:35213078
- SLC1A5: EXP from CTD PMID:35929395
- SLC29A1: EXP from CTD PMID:18728667
- SLCO2B1: IEP PMID:21625523
- SMAD2: IEP PMID:10505717
- SMAD3 (SMAD family member 3): IAGP PMID:18772397
- SMAD4: EXP from CTD; IAGP from OMIM; IAGP PMID:18772397; 1 more
- SMAD7: IEP PMID:10498890
- SMARCA4: TAS PMID:23355908
- SMO: IEP PMID:19396459; ISO PMID:19460966 | treatment, IMP PMID:22859707
- SMURF1 (SMAD specific E3 ubiquitin protein ligase 1): TAS PMID:17726579
- SNCG: IEP PMID:15221989
- SNW1: susceptibility, IAGP PMID:20056645
- SOD1: IEP PMID:12499913
- SOD2: EXP from CTD PMID:11328670; IDA PMID:12700280 | disease progression, IEP PMID:12499913 | susceptibility, IAGP PMID:18205184
- SPINK1: EXP from CTD PMID:19896093
- SPP1: IDA PMID:15970685
- SST (somatostatin): EXP from CTD PMID:2868874
- SSTR1: EXP from CTD PMID:17625444
- SSTR2: EXP from CTD PMID:15259086
- SSTR3: EXP from CTD PMID:17625444
- STAT3: EXP from CTD PMID:22348037
- STK11: EXP from CTD PMID:26098869; IAGP from OMIM
- SUGCT: EXP from CTD PMID:26098869
- SYCP1: EXP from CTD PMID:14991579
- TCF7L2: IAGP PMID:18772397
- TERT (telomerase reverse transcriptase): EXP from CTD PMID:25086665
- TFPI2: EXP from CTD PMID:16965396
- TGFA: IEP PMID:1401070; TAS PMID:19506583; ISO PMID:17785207
- TGFB1: EXP from CTD PMID:23992306 | disease progression, IEP PMID:16933058; IEP PMID:18787407
- TGFBR2: IAGP PMID:18772397; IAGP PMID:9850059; IEP PMID:11866987 | disease progression, IEP PMID:9365135
- TGM2 (transglutaminase 2): EXP from CTD PMID:30108682
- THBS1: IDA PMID:10766168; IMP PMID:16757110 | disease progression, IEP PMID:20203415
- TNF: EXP from CTD PMID:16211219
- TNFRSF10B: EXP from CTD PMID:18089714
- TNFSF10: EXP from CTD PMID:11234897
- TP53: EXP from CTD; IAGP PMID:18772397; ISO from CTD PMID:23873029
- TP53BP1: ISO PMID:11585747
- TP63: EXP from CTD PMID:26098869
- TSC2: EXP from CTD PMID:19917848
- TYMP: EXP from CTD PMID:17443278; IMP PMID:19671868
- TYMS: EXP from CTD PMID:19020767
- UCK2: IEP PMID:12149149
- UGT1A7: IAGP PMID:12806614
- VCAM1: IEP PMID:17652277
- VEGFB: EXP from CTD PMID:24604347
- VHL: IAGP PMID:19690016; IAGP PMID:9488521
- WNT9A: IAGP PMID:18772397
- WT1: EXP from CTD PMID:19196508
- XPC: IAGP PMID:18559563
- XPO1 (exportin 1): exacerbates, IEP PMID:20003838
- XPO5: ISO PMID:26516699
- XRCC1 (X-ray repair cross complementing 1): IAGP PMID:16520463
- XRCC2: IAGP PMID:16540687; IAGP PMID:17986315
- XRCC3: IAGP PMID:18559563
- ZNRF3: EXP from CTD PMID:25086665

Shown not to apply (4):
- CFTR : no association, IAGP PMID:17072959
- MANF : no association, IAGP PMID:17072959
- MTR : no association, IAGP PMID:16737574
- UGT1A7 : no association, IAGP PMID:17072959

Identifier: DOID:1793
Synonyms: cancer of pancreas; cancer of the pancreas; malignant neoplasm of body of pancreas; malignant neoplasm of head of pancreas; malignant neoplasm of tail of pancreas; pancreas cancer
Parent terms: is a endocrine gland cancer; is a Pancreatic Neoplasms
Child terms with annotated genes: pancreatic squamous cell carcinoma (1); malignant exocrine pancreas neoplasm (1091); pancreatic endocrine carcinoma (16); islet cell tumor (20); non-functioning pancreatic endocrine tumor (3); Adult Pancreatic Cancer (1); Pancreatic Intraepithelial Neoplasia (7); Familial Pancreatic Carcinoma (1167); Melanoma-Pancreatic Cancer Syndrome (1); Gastro-Enteropancreatic Neuroendocrine Tumor (19)
